# N-acetylneuraminate catabolic process

Organism: Homo sapiens
Source: Gene Ontology annotations
Aspect: biological process
Evidence codes: IBA biological aspect of ancestor; IDA direct assay; IEA electronic annotation; TAS traceable author statement

The chemical reactions and pathways resulting in the breakdown of N-acetylneuraminate, the anion of 5-(acetylamino)-3,5-dideoxy-D-glycero-D-galacto-non-3-ulosonic acid.

Genes annotated directly (6):
- AMDHD2 (amidohydrolase domain containing 2): involved in, TAS PMID:22692205; IEA
- GNPDA1 (glucosamine-6-phosphate deaminase 1): involved in, IBA
- GNPDA2 (glucosamine-6-phosphate deaminase 2): involved in, IBA
- NAGK (N-acetylglucosamine kinase): involved in, TAS PMID:22692205; IEA
- NPL (N-acetylneuraminate pyruvate lyase): involved in, TAS PMID:22692205; IDA PMID:33895133; IBA; IEA
- RENBP (renin binding protein): involved in, TAS PMID:22692205; IEA

Identifier: GO:0019262
Synonyms: N-acetylneuraminate breakdown; N-acetylneuraminate catabolism; N-acetylneuraminate degradation
Parent terms: is a N-acetylneuraminate metabolic process; is a amino sugar catabolic process; is a carboxylic acid catabolic process
